HSDL1
Homo sapiens, Enrichr library BioPlex 2017

Set type: proteins that physically interact with the named protein or belong to its complex
Resource: http://bioplex.hms.harvard.edu/

Genes (18):
- GPR21 (G protein-coupled receptor 21)
- HTR3D (5-hydroxytryptamine receptor 3D)
- TRABD (TraB domain containing)
- EDA2R (ectodysplasin A2 receptor)
- C3AR1 (complement C3a receptor 1)
- VIPR2 (vasoactive intestinal peptide receptor 2)
- NT5E (5'-nucleotidase ecto)
- TSPAN2 (tetraspanin 2)
- SCN3B (sodium voltage-gated channel beta subunit 3)
- TOMM22 (translocase of outer mitochondrial membrane 22)
- MGRN1 (mahogunin ring finger 1)
- RNF19B (ring finger protein 19B)
- FPR2 (formyl peptide receptor 2)
- KCNJ6 (potassium inwardly rectifying channel subfamily J member 6)
- PPTC7 (protein phosphatase targeting COQ7)
- LYPD3 (LY6/PLAUR domain containing 3)
- IMPDH1 (inosine monophosphate dehydrogenase 1)
- TM4SF20 (transmembrane 4 L six family member 20)
